DNA double-strand break processing
Mus musculus, Gene Ontology annotations

The 5' to 3' exonucleolytic resection of the DNA at the site of the break to form a 3' single-strand DNA overhang.

Identifier: GO:0000729
Parent terms: is a DNA metabolic process; part of double-strand break repair
Child terms with annotated genes: meiotic DNA double-strand break processing (3); DNA double-strand break processing involved in repair via single-strand annealing (5)
Aspect: biological process
Evidence codes: IBA biological aspect of ancestor; IEA electronic annotation; ISO sequence orthology; ISS sequence or structural similarity; NAS non-traceable author statement

Genes annotated directly (11):
- Atm (ataxia telangiectasia mutated): involved in, IEA; ISO
- Blm (Bloom syndrome, RecQ like helicase): involved in, ISS; ISO
- Dna2 (DNA replication helicase/nuclease 2): involved in, ISS; IEA; ISO
- Exd2 (exonuclease 3'-5' domain containing 2): involved in, IEA; ISO
- Mre11a (MRE11A homolog A, double strand break repair nuclease): involved in, NAS PMID:26512707; IEA; ISO
- Nbn (nibrin): acts upstream of or within, ISO | involved in, NAS PMID:26512707; ISS; IEA; ISO
- Rad50 (RAD50 double strand break repair protein): involved in, NAS PMID:26512707; ISS; ISO
- Setmar (SET domain without mariner transposase fusion): involved in, ISO
- Smarcad1 (SNF2 related chromatin remodeling ATPase with DExD box 1): involved in, ISS; IBA; IEA; ISO
- Ube2n (ubiquitin-conjugating enzyme E2N): acts upstream of, ISS
- Ube2v2 (ubiquitin-conjugating enzyme E2 variant 2): involved in, IEA; ISO

Genes annotated directly: acts upstream of or within, ISO (4):
Kat5 Pias1 Skp2 Ufl1

Complexes and other annotated entities (1):
- MRN double-strand break repair complex: involved in, NAS PMID:26512707

Further genes annotated to more specific terms (8):
Helq, 4930447C04Rik, Rbbp8, Rad52, Slx4, Brip1, Rnf138, Spo11
